DK-MG
Homo sapiens, Harmonizome dataset COSMIC Cell Line Gene Mutation Profiles

Set type: cell line
Association: gene-cell line associations by mutation of gene in cell line
Measurement: gene mutation by data aggregation

Genes (274):
TMEM132C SLC12A3 HELZ H1-3 EML1 LRRIQ3 CRYBG2 SNF8 FBXL19 TBC1D9B NLRP2 GBP4 ANKRD36C PIK3CA ZBTB45 ZNF474 PLEKHG4 TMEM94 CSF3R HNRNPDL ZFHX2 SYT1 EPHB2 ELL2 ZNF812P
LGALS9C COL6A5 DELE1 FBF1 CGRRF1 LOC541473 POLA1 ABTB1 ZNF780B AMER2 USO1 SLC2A9 ACTN4 XRN1 ALK ISM1 SFRP1 PCDHA3 EPB41L4A QRICH2 MRPS26 PRICKLE3 KLHL9 KIAA1549 SLC4A2
H1-6 ZSCAN4 ADD2 CD82 TCEAL5 SCN5A ABCF1 ASAP2 CHTF18 KIF20A ALKBH5 SLC11A2 FAT3 TNR RHPN2 D2HGDH KRTAP4-9 RIPOR3 FBXW2 TTN CAND1 LMAN1 PUF60 PCSK9 DNAH2
CNTRL ZNF793 MKI67 FCER2 LOXHD1 RNH1 PTPN9 CLK3 API5 ECSCR ANKRD30B KRT36 LARGE1 CABP4 PARVA ZNF700 JARID2 SHANK1 KRTAP4-7 DIS3L CSMD1 EPB41L2 CHIT1 ZNF426 CHL1
MPP2 CPSF3 IL1B FASTKD3 OR5A1 MED24 RABL6 HLA-DRB5 ACACA USP26 FSTL5 GABRA1 FLG SLC7A4 INTS5 DDX3X DNAH3 BAZ2B SMYD1 SLC6A12 IQCN KIAA1671 P2RY14 JUP ZBTB32
KIAA1143 ZFHX4 ILDR1 LRRC52 TXNL4B MPEG1 PRKAR2B GRIN3B MUC7 CACNA1B CDH24 PTPN23 TEPSIN FFAR3 LRP5 ULK2 TPH2 GOLGA8IP CACNA1D PTEN TULP2 RAD51B CAPN5 DDX12P SNX20
NEB DNAJC6 NUDT11 POMT1 GANC GFM1 PHIP TANC1 KIAA0753 ZNF594 DUOXA1 GRAMD1C MUC4 RAB8A MARK3 ZNF518B DNAI4 PRPF6 BUB1 PRR14L RGPD3 TMPRSS11A NID2 FBLN2 PKM
ASPSCR1 GMPPA ASXL1 COL11A2 THOC2 COL18A1 RBM41 PCDHA12 TSGA10IP DNAH9 ZNF805 ODAM PLXNA2 ACSL6 PROKR2 FLNA INTS2 PDZD2 ABCG1 LRRFIP1 TUBB7P PLPP1 UGT2B4 BACH1 FAT2
COL4A5 TOGARAM1 PTH2 CEP170B POM121L2 IGSF3 UGT2A1 KCNA10 CEBPE MYBL1 ACSS1 NCAM1 EZH1 HKDC1 PTOV1 REC8 CSF3 DENND4C ENTPD6 PSMA7 GIPR ZNF560 MPDZ ANO1 PKHD1
FGF9 MICAL3 MAN2A2 FGFR4 EPHA10 DUOX2 GFM2 SNTG1 ZNF32 BAZ2A SCN11A FN1 TLCD5 KAT6A AGO3 BNIPL EP300 ECT2L SNCAIP ADAMTSL2 COL5A3 SLC45A3 FKBP6 FRYL STAT6
VMP1 MCM2 ADCY3 ADSL COX10 GNA11 SLC35B2 LHX9 SDR42E1 USP5 RRAD REEP4 NETO1 SLC37A3 PLEKHB1 CYP2J2 FBXO10 RFWD3 SMTNL1 NPAT BANF2 SLC12A2 NR2C1 PRPF39
